Organism: Homo sapiens
Source: CellMarker 2.0
Tissue: Undefined
Condition: normal

Marker genes (14):
- PVR (PVR cell adhesion molecule): experiment (PMID 32302559)
- TFCP2L1 (transcription factor CP2 like 1): experiment (PMID 32302559)
- F3 (coagulation factor III, tissue factor): experiment (PMID 32302559)
- SUSD2 (sushi domain containing 2): experiment (PMID 32302559)
- IL6R (interleukin 6 receptor): experiment (PMID 32302559)
- FOLR1 (folate receptor alpha): experiment (PMID 32302559)
- CD75: experiment (PMID 32302559)
- CD53 (CD53 molecule): experiment (PMID 32302559)
- ADGRG2 (adhesion G protein-coupled receptor G2): reported as GPR64; experiment (PMID 32302559)
- KLF4 (KLF transcription factor 4): experiment (PMID 32302559)
- F11R (F11 receptor): experiment (PMID 32302559)
- CD7 (CD7 molecule): experiment (PMID 32302559)
- KLF17 (KLF transcription factor 17): experiment (PMID 32302559)
- IL6ST (interleukin 6 cytokine family signal transducer): reported as CD130; experiment (PMID 32302559)

Cell type: Naive human pluripotent stem cell, Undefined
Papers: Cell-Surface Proteomics Identifies Differences in Signaling and Adhesion Protein Expression between Naive and Primed Human Pluripotent Stem Cells. Stem cell reports 2020 (PMID 32302559)
